Organism: Candida dubliniensis CD36
Source: Gene Ontology annotations
Aspect: molecular function
Evidence codes: IEA electronic annotation

Genes annotated directly: enables, IEA (385):
RVB2, CD36_33830, DUR1,2, GCN2, CD36_29420, CD36_54260, CMK2, CD36_86800, CBK1, CD36_34140, VAS1, SNF2, CST20, CD36_46260, HSP78, CD36_63060, PIM1, CD36_70080, CD36_05100, CDC48, HSL1, YOR1, SKI2, CD36_65350, CD36_53570,
CD36_46380, CD36_19010, TCP1, CD36_31490, PFK2, CD36_05940, CD36_34900, CD36_19030, KAR3, CEF3, ARG1, SWR1, CD36_70270, RFC1, CDC7, AFG3, CD36_71120, ACC1, CHK1, CD36_27170, ATG1, SSC1, STE11, THS1, CD36_85410,
PKC1, SMC4, SNQ2, VPS15, CD36_02170, NAM2, RPT6, RPT5, HOG1, DUN1, HSP90, GIN4, KIP3, CD36_81480, TIF, THR1, MST1, CD36_16120, CD36_20920, SWE1, CD36_81240, CCT5, RAD53, RFC2, YAK1,
CD36_06840, CD36_82450, MDN1, CD36_40920, DLH1, LIG4, CDR3, CD36_80720, MES1, DBP5, DBP8, HMI1, CKA2, MCM3, CD36_29560, CD36_61150, CD36_81680, CD36_07120, CGT1, CD36_42680, CEK1, CD36_45920, TOP2, CD36_22400, KAR2,
CD36_54520, CD36_54730, APA2, URK1, CD36_16380, KIN2, SMC1, CAK1, CD36_83200, HXK1, CD36_84180, SGS1, CDC15, RPT2, ILS1, GUS1, CCT7, CD36_19100, SCH9, GLK1, SUB2, WRS1, SSN3, ADK1, CRK1,
ATP1, SEC18, TPK2, IPK1, BCK1, CAF16, FAL1, CKA1, CD36_42960, TPK1, CD36_03260, PXA2, CPA2, RNR3, CD36_42640, CD36_05330, MCM6, CD36_40520, YCK2, KRS1, CRP1, PMR1, ERG8, CD36_87150, CCT6,
SMC3, RIX7, RFC3, BMS1, KIP2, CD36_61130, SPF1, MKC1, CD36_62350, CD36_42650, DRS1, CD36_84980, PEX6, CD36_62600, MYO1, MODF, SSB1, CD36_73780, PXA1, KIP1, RFC4, CD36_21800, CD36_03790, CD36_17110, PKH2,
CD36_73680, KIC1, CD36_02560, CD36_82230, PYC2, LIG1, CD36_28230, MSK1, SHA3, CD36_65180, CD36_23750, CD36_85130, CTF18, ROA1, CD36_62380, HRR25, FRS1, SNF4, DHH1, MPS1, HST7, CD36_28050, PKH3, CCT2, CD36_46570,
CD36_27550, PRR2, MSS116, RPT4, IME2, GCN20, AKL1, CD36_33230, CDC46, DPS1-1, CDC5, CDR1, RLI1, FRS2, MLH3, MSF1, CD36_85340, CLA4, FAB1, CD36_08050, YCF1, PR26, DBP2, CD36_28550, KNS1,
MCM2, MSH3, CD36_18430, MDL2, HBR1, HRK1, DBP7, RDH54, YTA6, CD36_31350, CD36_10390, DED81, CD36_33410, PRO1, SSZ1, RIM15, PRP22, ERG12, CD36_06590, HSP70, CD36_34180, HXK2, RIM11, MSM1, MAK5,
PMC1, CDC54, PBS2, MIS11, CD36_03060, CD36_62020, GLK4, GSH2, VMA2, CD36_15750, CD36_10600, PFK1, URA6, CDR11, CD36_73050, PTK2, CD36_04380, SSK2, CD36_30090, ADP1, CD36_12110, CD36_72030, MVD, YBN5, CD36_04530,
CD36_44170, NPR1, ATM1, HSP60, PEX1, CD36_10270, MKK2, IPL1, ALA1, GAL1, CD36_03160, SAM2, CDC28, PHO85, CD36_18750, CD36_05760, KRE30, CDC60, PMA1, AFG1, GLN4, ADE5,7, HCA4, CD36_13060, MET14,
CD36_80760, CD36_01400, RCK2, CD36_01960, HTS1, CCC2, RAD51, CD36_52940, LSC2, MPH1, RIO2, SNF1, MSH4, MYO2, RAD5, UBA1, DBF2, IRE1, SPO11, RAD3, CD36_11070, PFK26, SES1, GUA1, CD36_15380,
RNR1, ELF1, RPT1, PCK1, TYS1, SUV3, CD36_28840, ATP2, CEK2, CD36_08860, CCT3, ADE2, CD36_11480, CDR2, CD36_23040, ENA2, RAD16, ISW2, CD36_73280, SPB4, CCT8, GRS1, CD36_11350, CSK1, CD36_06970,
DBP3, CD36_44830, DED1, PAN3, KIP4, MSW1, CHR1, CD36_06280, MIS12, THI6, RAD54, DAK2, MDL1, PRK1, KSP1, CD36_73300, PRS, KIN3, URA2, CD36_33570, BUB1, NAM7, CD36_60340, CMK1, MYO5,
MLT1, SMC5, HAS1, PRP5, CD36_50570, HST6, CD36_13030, FUN31, ENA21, YME1

GO term: ATP binding
Binding to ATP, adenosine 5'-triphosphate, a universally important coenzyme and enzyme regulator.
Identifier: GO:0005524
Synonyms: Mg-ATP binding; MgATP binding
Parent terms: is a adenyl ribonucleotide binding; is a purine ribonucleoside triphosphate binding; is a anion binding
